Organism: Gallus gallus
Source: Gene Ontology annotations
Aspect: biological process
Further genes annotated only to more specific terms: 335
Evidence codes: IBA biological aspect of ancestor; IDA direct assay; IEA electronic annotation; IEP expression pattern; IMP mutant phenotype; ISS sequence or structural similarity; TAS traceable author statement

Genes annotated directly (30):
- ACACA (acetyl-CoA carboxylase alpha): involved in, IDA PMID:20816383
- ACTA2 (actin, alpha 2, smooth muscle, aorta): involved in, IDA (has input UniProtKB:E1C3A6) PMID:10633868
- ADCYAP1 (adenylate cyclase activating polypeptide 1): involved in, ISS
- ALDH1A2 (aldehyde dehydrogenase 1 family member A2): involved in, IEP PMID:10500184
- ANKRD1 (ankyrin repeat domain 1): involved in, IMP (occurs in skeletal muscle myoblast) PMID:24644428
- CEBPA (CCAAT/enhancer binding protein alpha): involved in, IDA (occurs in nucleus) PMID:24418194; IEA
- CER1 (cerberus 1, DAN family BMP antagonist): involved in, IMP PMID:10499580
- ESR1 (estrogen receptor 1): involved in, IDA (has input CYP1A2; happens during response to estradiol; happens during response to xenobiotic stimulus; has input CYP1A2; happens during response to estradiol) PMID:21047992
- FGF8 (fibroblast growth factor 8): involved in, IMP PMID:17889828; IDA PMID:15253939
- GH (growth hormone): involved in, IDA (occurs in uterine tube magnum; occurs in oviduct shell gland) PMID:24744268
- GLI1 (GLI family zinc finger 1): involved in, IMP PMID:8948590
- HMGB2 (high mobility group box 2): involved in, ISS; IEA
- HNF4A (hepatocyte nuclear factor 4 alpha): involved in, IDA (occurs in nucleus) PMID:24418194
- HSF1 (heat shock transcription factor 1): involved in, IMP (part of cellular response to heat; part of cellular response to sodium arsenite; part of obsolete cellular response to organonitrogen compound; has input HSP90AA1) PMID:11387221; IEA
- HSF3 (heat shock factor protein 3): involved in, IMP (part of cellular response to heat; part of cellular response to sodium arsenite; part of obsolete cellular response to organonitrogen compound; has input HSP90AA1) PMID:11387221; IMP (part of response to heat) PMID:24055475
- IHH (indian hedgehog): involved in, IMP (occurs in neural tube) PMID:19252479; IEA
- IL8L2 (interleukin 8 like 2): involved in, IDA (has input UniProtKB:F1NJ08; occurs in fibroblast; has input ACTA2; occurs in fibroblast) PMID:11781340
- INS (insulin): involved in, IDA (occurs in embryo) PMID:9707581
- MED1 (mediator complex subunit 1): involved in, ISS; IEA
- MED26 (mediator complex subunit 26): involved in, IBA
- NTRK2 (neurotrophic receptor tyrosine kinase 2): involved in, IEA; ISS
- OLFM1 (olfactomedin 1): involved in, IMP (occurs in cardiac mesenchymal cell; happens during cardiac epithelial to mesenchymal transition) PMID:23264563
- POU4F1 (POU class 4 homeobox 1): involved in, IEA; ISS
- SHH (sonic hedgehog): involved in, TAS PMID:10500184; IMP (occurs in forelimb bud; has input BMPR1B; has input BMPR1B; has input UniProtKB:F1NIC3) PMID:8951071; IEA
- TBX20 (T-box 20): involved in, IDA (occurs in endocardial cushion) PMID:17064679
- TGFBR2 (transforming growth factor beta receptor 2): involved in, TAS PMID:11500982
- VIP (vasoactive intestinal peptide): involved in, TAS PMID:9845667
- WNT11 (Wnt family member 11): involved in, IMP (occurs in dermomyotome) PMID:24671096; IMP (occurs in maxillary process mesenchyme) PMID:25008326
- WNT3A (Wnt family member 3A): involved in, IDA PMID:15110715; IEA
- ZBTB7B (zinc finger and BTB domain containing 7B): involved in, IBA

Genes annotated directly: involved in, IEA (157):
A0A8V0YHD2, A0A8V0ZUU8, ADAM19, AGO3, AGR2, AMH, ANK2, APP, AR, ATF2, ATF4, ATM, ATP13A2, BMP2, BMP4, BMP6, BMP7, BRAF, BRCA1, C1QTNF1, CALCR, CALR, CAV1, CD28, CD34,
CD36, CD3E, CD74, CDH5, CLDN19, CLDN5, CTCF, CTSH, CUX2, DDRGK1, DGKQ, DLL4, DNAJA4, DNMT1, DNMT3B, DROSHA, E2F1, EGF, EIF2AK3, EPB41L4B, EPHX2, ERP29, ETS1, EZR, FGFR4,
FN1, FUBP1, FUBP3, GAS6, GATA2, GATA4, GATA5, GDF2, GPER1, GSN, HAND2, HGS, HIF1A, HINFP, HOXA5, HOXD3, ID2, IGF1, IKBKE, INFG, INHBA, ITGB3, LRP3, MAP2K1, MAPK11,
MAPK14, MAZ, MBIP, MEF2A, MEF2C, MITF, MLLT6, MSN, MYC, MYCN, MYLK2, MYOM1, NFATC2, NFE2L2, NGF, NKX2-5, NKX3-1, NOG, NOTCH1, NR0B2, NR5A1, NTRK3, OSR1, OVOL3, P2RX7,
PABPC1L, PARK2, PARK7, PAWR, PAX6, PDCD10, PID1, PIK3CD, PKP1, PLAG1, PLCG2, PLSCR1, PPM1F, PSEN1, PTPN22, RAMP3, RARA, RBMS3, RDX, RGCC, RNF207, SEC16B, SFRP4, SH3PXD2B, SLC26A9,
SLC6A4, SMO, SNF8, SOX11, SOX9, SPRY2, STAP1, STAT3, STOX1, TADA3, TFRC, TGFB2, TLE1, TLR3, TLR4, TP53INP1, TRAF2, TREM2, TRPV4, TTBK1, TWIST1, VDR, VIM, VPS35, VSTM2A,
WNT3, WNT6, WT1, YAP1, ZC3H12A, ZNF804A, ZPR1

GO term: positive regulation of gene expression
Any process that increases the frequency, rate or extent of gene expression. Gene expression is the process in which a gene's coding sequence is converted into a mature gene product (protein or RNA).
Identifier: GO:0010628
Parent terms: is a regulation of gene expression; is a positive regulation of macromolecule biosynthetic process
Regulates: positively regulates gene expression
Child terms with annotated genes: positive regulation of cytokine production (185); positive regulation of production of molecular mediator of immune response (43); negative regulation of heterochromatin formation (5); positive regulation of RNA splicing (19); positive regulation of translation (75); negative regulation of post-transcriptional gene silencing (7); negative regulation of gene silencing by regulatory ncRNA (10); positive regulation of oxytocin production (1); positive regulation of gene expression, epigenetic (28); negative regulation of mRNA catabolic process (55); positive regulation of protein maturation (9); positive regulation of miRNA processing (3); positive regulation of 3'-UTR-mediated mRNA stabilization (5)
